GO term: pronuclear fusion
Species: Homo sapiens
Database: Gene Ontology annotations
Description: The merging of two pronuclei in a fertilized egg to fuse and produce a single zygotic genome.
Identifier: GO:0007344
Parent terms: is a karyogamy; part of single fertilization
Aspect: biological process
Evidence codes: TAS traceable author statement

Genes annotated directly (1):
- CDK1 (cyclin dependent kinase 1): involved in, TAS PMID:21535261
